# autosomal recessive intellectual developmental disorder 67

Organism: Rattus norvegicus
Source: Rat Genome Database disease ontology annotations
Evidence codes: ISO sequence orthology

An autosomal recessive intellectual developmental disorder that has material basis in homozygous mutation or compound heterozygous mutation in the EIF3F gene on chromosome 11p15.

Genes annotated directly (1):
- Eif3f (eukaryotic translation initiation factor 3, subunit F): ISO from OMIM; ISO from ClinVar PMID:25741868

Identifier: DOID:0081228
Synonyms: EIF3F-RELATED CONDITION; Mental Retardation, Autosomal Recessive 67; MRT67
Parent terms: is a autosomal recessive intellectual developmental disorder
